Organism: Homo sapiens
Source: miEAA, miRWalk GO mature

microRNAs (43):
- hsa-let-7a-5p
- hsa-let-7b
- hsa-let-7b-5p
- hsa-let-7c-5p
- hsa-let-7d
- hsa-let-7d-5p
- hsa-let-7e-5p
- hsa-miR-100-5p
- hsa-miR-103a-3p
- hsa-miR-107
- hsa-miR-124-3p
- hsa-miR-125a-5p
- hsa-miR-125b-5p
- hsa-miR-130a-3p
- hsa-miR-130b-3p
- hsa-miR-151a-3p
- hsa-miR-154-5p
- hsa-miR-15b-5p
- hsa-miR-16-5p
- hsa-miR-186-5p
- hsa-miR-18a-5p
- hsa-miR-192-5p
- hsa-miR-196a-5p
- hsa-miR-21-5p
- hsa-miR-215-5p
- hsa-miR-221-3p
- hsa-miR-222-3p
- hsa-miR-26b-5p
- hsa-miR-296-3p
- hsa-miR-29a-3p
- hsa-miR-29c-3p
- hsa-miR-30a-5p
- hsa-miR-30d-5p
- hsa-miR-335-5p
- hsa-miR-374a-5p
- hsa-miR-376a-3p
- hsa-miR-425-5p
- hsa-miR-484
- hsa-miR-519a-3p
- hsa-miR-652-3p
- hsa-miR-671-5p
- hsa-miR-98-5p
- hsa-miR-99a-5p

microRNA set: GO0031054 pre mirna processing
